# SMAD1

Organism: Homo sapiens
Source: Harmonizome dataset Pathway Commons Protein-Protein Interactions
Set type: interacting protein
Association: protein-protein associations from low-throughput or high-throughput protein-protein interaction data
Measurement: association by data aggregation

SMAD family member 1. The protein encoded by this gene belongs to the SMAD, a family of proteins similar to the gene products of the Drosophila gene 'mothers against decapentaplegic' (Mad) and the C. elegans gene Sma. SMAD proteins are signal transducers and transcriptional modulators that mediate multiple signaling pathways. This protein mediates the signals of the bone morphogenetic proteins (BMPs), which are involved in a range of biological activities including cell growth, apoptosis, morphogenesis, development and immune responses. In response to BMP ligands, this protein can be phosphorylated and activated by the BMP receptor kinase. The phosphorylated form of this protein forms a complex with SMAD4, which is important for its function in the transcription regulation. This protein is a target for SMAD-specific E3 ubiquitin ligases, such as SMURF1 and SMURF2, and undergoes ubiquitination and proteasome-mediated degradation. Alternatively spliced transcript variants encoding the same protein have been observed. [provided by RefSeq, Jul 2008] (NCBI Entrez Gene Database, 4086)

Genes (262):
CCNT1 RAB6B INPP4A HDAC8 UBE2Z TGFBR2 NAT9 BMP7 BMP1 CHMP3 XPO1 RHOG MBD1 PSMD11 TLE4 BMP8B YAP1 ING2 ACVR1C ZNF521 ARHGEF7 RUNX3 CTDSP1 XPC MED15
WDR77 RHEBL1 ECSIT SOX5 RAB2B CAV1 INHBA SMAD2 HDAC2 PARD3B DVL1 PPM1A USP15 UBE2D1 YY1 GSK3B CTBP1 TLL1 MAST4 ENG OAZ1 PPP1CA USP9X HIPK2 SMAD3
SMURF2 TLE5 PIGQ RAN FHL5 INHBE HOXD13 BTBD2 SNRNP70 ZCCHC12 MED24 BMPR2 ARL5A UBC ZDHHC3 SMAD6 GDF10 TOB1 NEDD9 ZNF512B ATM GDF11 OAZ3 NKX3-2 RHOBTB1
RAB3B ZNF76 MECOM GDF5 EIF2AK4 TLE2 APP MAPK1 ARHGEF25 KAT2A BMP6 RAP2A WSB1 NOTCH2 UBXN1 LEFTY1 TGFB2 BMP8A ZEB1 TGIF1 ACVR1 FBXW5 AMH TP53 RASD2
TGFBR1 CSNK2B TGFB1 ZNF8 HDAC3 FBXO30 TNNT1 TTF2 PSMB4 ACVRL1 CAMSAP1 WWP1 HOXA13 ARL13B FOXG1 RGS3 ACVR2A DROSHA SMAD4 ZEB2 BMP5 MAP2K3 AR SKI PDLIM7
GSC PIAS4 SS18L1 SMAD7 ZNF251 RUNX2 CDK9 EP300 GMEB1 RFX1 RAB34 BMP3 HOXC8 GCN1 HECW2 FBXO3 UCHL3 NODAL COL4A1 ZFYVE9 BMP4 STAT3 EWSR1 STARD13 GDF7
WWP2 TRIP6 RUNX1 MAPK3 RASL12 AP2A2 ZBTB44 CILK1 SMAD5 CTDSPL LEFTY2 PIAS1 TGFB3 CBX4 BTG2 RAPSN GDF1 UBA52 RPS27A SMARCE1 BMPR1B BMP15 FBXL12 NEUROG1 GDF6
RAB38 ELP3 FBXO44 RNF14 GDF3 KDM6B PLEKHB1 TLE3 CDK7 ACVR1B MEN1 ZNF510 STUB1 SKIL PAX6 NEDD4 GDF9 HGS OSBPL3 INHBC NAA20 LEMD3 ANKRD27 POLR2J2 KAT2B
ACVR2B RALGPS2 BMPR1A TRIM35 GDNF CTDSP2 SQSTM1 HOXA5 GLI3 AMHR2 GDF2 CCNC MRTFB PUM1 UHMK1 RAB30 TLE1 TCF20 TLL2 ARL4D INHBB FBXO24 SNIP1 SF3B1 TTF1
UBE2D3 BMP10 GDF15 CREBBP HBP1 FRZB ERBIN MSTN TLE6 KMT2D LEF1 USP45 MGA RNF138 IRF2BP1 ZSCAN4 MED6 PSMD1 AKR1B1 SMURF1 NUP214 ARHGEF6 TUBA4A CTBP2 DDX5
HMGA2 ZNF423 PREB BMP2 CDK8 SUV39H1 HDAC1 RAC2 PAK1 FOXO3 WWOX VEPH1

Link: http://www.ncbi.nlm.nih.gov/gene/4086
